Relations of Homo sapiens NAT8B in curated interaction databases, through Pathway Commons

NAT8B interacts with ABCC4 (BioGRID) [PMID 33961781]; ATP12A (BioGRID) [PMID 33961781]; CD82 (BioGRID) [PMID 33961781]; COX7A2L (BioGRID) [PMID 33961781]; DERL2 (BioGRID) [PMID 33961781]; DPY19L4 (BioGRID) [PMID 33961781]; GHITM (BioGRID) [PMID 33961781]; IFITM3 (BioGRID) [PMID 33961781]; LMBR1 (BioGRID) [PMID 33961781]; NAT8 (BioGRID) [PMID 33961781]; PCNX3 (BioGRID) [PMID 33961781]; RABAC1 (BioGRID) [PMID 33961781]; RTN2 (BioGRID) [PMID 33961781]; SERPINE2 (BioGRID) [PMID 33961781]; SLC7A2 (BioGRID) [PMID 33961781]; TMEM205 (BioGRID) [PMID 33961781]; TOP1 (IntAct) [PMID 15848144]; UQCRB (BioGRID) [PMID 33961781]; UQCRQ (BioGRID) [PMID 33961781]; VPS13A (BioGRID) [PMID 33961781].